Panel: Cardiac conduction disease
Organism: Homo sapiens
Source: PanelApp Australia gene panels (green: diagnostic grade; amber: borderline; red: low evidence)
This panel contains genes associated with cardiac conduction disease, including heart block and abnormal atrioventricular conduction. It contains all the genes associated with Sick sinus syndrome. This panel is based on the PanelApp UK "Progressive cardiac conduction disease" panel, with thanks to Genomics England. It is a constituent of the Arrhythmia Superpanel and Adult Cardiac Superpanel.
Parent terms: is a Cardiovascular disorders

Genes on the panel (21):
- EMD (emerin): green, (x-linked; heart conduction disease MONDO:0000992) PMID:32755394 PMID:31802929
- SCN1B (sodium voltage-gated channel beta subunit 1): amber, (monoallelic; Heart conduction disease MONDO:0000992) PMID:19808477 PMID:18464934
- HCN4 (hyperpolarization activated cyclic nucleotide gated potassium channel 4): green, (monoallelic; Sick sinus syndrome MONDO:0001823) PMID:21220308 PMID:15123648
- DES (desmin): green, (monoallelic; heart conduction disease MONDO:0000992) PMID:39252922 PMID:16376610
- LAMP2 (lysosome associated membrane protein 2): green, (x-linked; Danon disease MONDO:0010281) PMID:25228319 PMID:30857840
- TBX5 (T-box transcription factor 5): green, (monoallelic; Holt-Oram syndrome MONDO:0007732) PMID:20301290
- GNB2 (G protein subunit beta 2): red, (monoallelic; Sick sinus syndrome 4, MIM# 619464) PMID:28219978
- TNNI3K (TNNI3 interacting kinase): green, (monoallelic; atrial conduction disease MONDO:0014500) PMID:25791106 PMID:24925317
- GJC1 (gap junction protein gamma 1): amber, (monoallelic; atrioventricular block MONDO:0000465, GJC1-related) PMID:28705318 PMID:36979038
- MRC2 (mannose receptor C-type 2): red, (monoallelic; Wolff-Parkinson-White syndrome - MONDO:0008685, MRC2-related)
- TTR (transthyretin): green, (monoallelic; Hereditary amyloidosis MONDO:0018634) PMID:35074177 PMID:39196575
- NKX2-5 (NK2 homeobox 5): green, (monoallelic; NKX2.5-related congenital, conduction and myopathic heart disease MONDO:0800441) PMID:28259982 PMID:15109497
- TRPM4 (transient receptor potential cation channel subfamily M member 4): amber, (monoallelic; progressive familial heart block type IB MONDO:0011474) PMID:41195386 PMID:19726882
- LMNA (lamin A/C): green, (monoallelic; atrioventricular block MONDO:0000465) PMID:18035086 PMID:27884249
- POPDC2 (popeye domain cAMP effector 2): green, (biallelic; Cardiac conduction disease with or without cardiomyopathy 2, MIM# 621367) PMID:39006410 PMID:32535041
- GLA (galactosidase alpha): green, (x-linked; Fabry disease	MONDO:0010526) PMID:34067605 PMID:34266644
- PRKAG2 (protein kinase AMP-activated non-catalytic subunit gamma 2): green, (monoallelic; PRKAG2-related cardiomyopathy MONDO:0800484) PMID:26729852 PMID:32646569
- CLCA2 (chloride channel accessory 2): amber, (monoallelic; heart conduction disease MONDO:0000992) PMID:31326550
- GJA5 (gap junction protein alpha 5): amber, (monoallelic; heart conduction disease MONDO:0000992) PMID:9501069 PMID:10086977
- SCN5A (sodium voltage-gated channel alpha subunit 5): green, (both monoallelic and biallelic (but biallelic mutations cause a more severe disease form); progressive familial heart block MONDO:0019490; SCN5A-related cardiac rhythm disorder MONDO:1010181) PMID:39134129 PMID:11804990
- NNT (nicotinamide nucleotide transhydrogenase): red, (monoallelic; left ventricular noncompaction MONDO:0018901) PMID:26025024
